Urinary Bladder Reperfusion Injury
Rattus norvegicus, Rat Genome Database disease ontology annotations

Adverse functional, metabolic, or structural changes in ischemic tissues resulting from the restoration of blood flow to the urinary bladder, including swelling; hemorrhage; necrosis; and damage from free radicals.

Identifier: DOID:9005932
Parent terms: is a bladder disease; is a Reperfusion Injury
Evidence codes: IMP mutant phenotype

Genes annotated directly (1):
- Elane (elastase, neutrophil expressed): treatment, IMP PMID:18165924
